Cell type: Hematopoietic cells, Endocardial cells
Species: Homo sapiens
Database: singleCellBase
Papers: Human pre-valvular endocardial cells derived from pluripotent stem cells recapitulate cardiac pathophysiological valvulogenesis
Tissue: Endocardial cells

Markers, PMID 31028265 (8):
- HOXP1
- CARBONIC-ANYDRASE
- CD55 (CD55 molecule (Cromer blood group))
- CD40 (CD40 molecule)
- SOX18 (SRY-box transcription factor 18)
- LATEXIN
- FICOLIN3
- GJA4 (gap junction protein alpha 4)
